microRNA set: regulation of translation
Species: Mus musculus
Database: miEAA, miRPathDB GO Biological process mature

microRNAs (11):
- mmu-miR-1946b
- mmu-miR-196a-5p
- mmu-miR-196b-5p
- mmu-miR-1a-3p
- mmu-miR-206-3p
- mmu-miR-222-3p
- mmu-miR-3080-3p
- mmu-miR-3092-3p
- mmu-miR-331-5p
- mmu-miR-511-5p
- mmu-miR-532-5p
